withdrawal disorder
Saccharomyces cerevisiae S288C, Alliance of Genome Resources disease annotations

A substance-related disorder that occurs upon the abrupt discontinuation/separation or a decrease in dosage of the intake of medications, recreational drugs, and alcohol.

Identifier: DOID:0060001
Synonyms: Drug Withdrawal Symptom; drug withdrawal symptoms; Substance Withdrawal Syndrome; Substance Withdrawal Syndromes; Withdrawal Symptom; withdrawal symptoms
Parent terms: is a substance-related disorder
Evidence codes: IEA electronic annotation

Associated genes (12):
- CMD1 (calmodulin): implicated via orthology, IEA based on Calm1 (Rno), Calm2 (Rno), Calm3 (Rno)
- ACB1 (long-chain fatty acid transporter ACB1): marker via orthology, IEA based on Dbi (Rno)
- HSP82 (Hsp90 family chaperone HSP82): marker via orthology, IEA based on Hsp90aa1 (Rno)
- RPH1 (Rph1p): implicated via orthology, IEA based on KDM4C (Hsa)
- KSS1 (mitogen-activated serine/threonine-protein kinase KSS1): implicated via orthology, IEA based on Mapk1 (Rno), Mapk3 (Rno)
- CMK1 (calmodulin-dependent protein kinase CMK1): marker via orthology, IEA based on Camk4 (Rno)
- GIS1 (histone demethylase GIS1): implicated via orthology, IEA based on KDM4C (Hsa)
- HSC82 (Hsp90 family chaperone HSC82): marker via orthology, IEA based on Hsp90aa1 (Rno)
- YVC1 (Yvc1p): implicated via orthology, IEA based on Trpv1 (Rno)
- PHR1 (deoxyribodipyrimidine photo-lyase PHR1): marker via orthology, IEA based on CRY2 (Hsa); IEA based on CRY1 (Hsa)
- CMK2 (calmodulin-dependent protein kinase CMK2): marker via orthology, IEA based on Camk4 (Rno)
- FUS3 (mitogen-activated serine/threonine-protein kinase FUS3): implicated via orthology, IEA based on Mapk1 (Rno), Mapk3 (Rno)
